# PKACB

Organism: Homo sapiens
Source: Harmonizome dataset Kinase Library Serine Threonine Kinome Atlas
Set type: kinase
Association: substrate-kinase associations from high-thorughput phosphoproteomics data
Measurement: protein phosphorylation by PSPA

protein kinase, cAMP-dependent, catalytic, beta. The protein encoded by this gene is a member of the serine/threonine protein kinase family. The encoded protein is a catalytic subunit of cAMP (cyclic AMP)-dependent protein kinase, which mediates signalling though cAMP. cAMP signaling is important to a number of processes, including cell proliferaton and differentiation. Multiple alternatively spliced transcript variants encoding distinct isoforms have been observed. [provided by RefSeq, Jul 2014] (NCBI Entrez Gene Database, 5567)

Genes (100):
- SETD2 (SET domain containing 2, histone lysine methyltransferase)
- PLXNB1 (plexin B1)
- ARHGAP11A (Rho GTPase activating protein 11A)
- WNK1 (WNK lysine deficient protein kinase 1)
- ORAI1 (ORAI calcium release-activated calcium modulator 1)
- APTX (aprataxin)
- TTN (titin)
- HUWE1 (HECT, UBA and WWE domain containing E3 ubiquitin protein ligase 1)
- TRIM17 (tripartite motif containing 17)
- BTK (Bruton tyrosine kinase)
- PRICKLE3 (prickle planar cell polarity protein 3)
- SCAF1 (SR-related CTD associated factor 1)
- ARHGEF12 (Rho guanine nucleotide exchange factor 12)
- ARHGEF11 (Rho guanine nucleotide exchange factor 11)
- DGKZ (diacylglycerol kinase zeta)
- CLEC16A (C-type lectin domain containing 16A)
- REM2 (RRAD and GEM like GTPase 2)
- BEGAIN (brain enriched guanylate kinase associated)
- MYO1F (myosin IF)
- MYO1E (myosin IE)
- UBE2O (ubiquitin conjugating enzyme E2 O)
- CAAP1 (caspase activity and apoptosis inhibitor 1)
- TRA2A (transformer 2 alpha homolog)
- PDE3A (phosphodiesterase 3A)
- CTR9 (CTR9 component of Paf1/RNA polymerase II complex)
- AKAP12 (A-kinase anchoring protein 12)
- ESR2 (estrogen receptor 2)
- ESR1 (estrogen receptor 1)
- PRRT3 (proline rich transmembrane protein 3)
- PLPP7 (phospholipid phosphatase 7 (inactive))
- CCDC120 (coiled-coil domain containing 120)
- RECQL4 (RecQ like helicase 4)
- ZNF687 (zinc finger protein 687)
- FRMD4B (FERM domain containing 4B)
- ZNF609 (zinc finger protein 609)
- TBC1D30 (TBC1 domain family member 30)
- CREBZF (CREB/ATF bZIP transcription factor)
- FLJ22184
- DMXL1 (Dmx like 1)
- MVD (mevalonate diphosphate decarboxylase)
- SOX9 (SRY-box transcription factor 9)
- KDM3B (lysine demethylase 3B)
- SRSF2 (serine and arginine rich splicing factor 2)
- PCLO (piccolo presynaptic cytomatrix protein)
- GAS7 (growth arrest specific 7)
- SLF2 (SMC5/6 complex localization factor 2)
- DEPDC5 (DEP domain containing 5, GATOR1 subcomplex subunit)
- CENPA (centromere protein A)
- PLEKHA5 (pleckstrin homology domain containing A5)
- SLC8B1 (solute carrier family 8 member B1)
- OBSCN (obscurin, cytoskeletal calmodulin and titin-interacting RhoGEF)
- RASGRP2 (RAS guanyl releasing protein 2)
- LIMCH1 (LIM and calponin homology domains 1)
- DRD4 (dopamine receptor D4)
- WDR4 (WDR4 tRNA N7-guanosine methyltransferase non-catalytic subunit)
- MIDEAS (mitotic deacetylase associated SANT domain protein)
- POLR3C (RNA polymerase III subunit C)
- PHETA1 (PH domain containing endocytic trafficking adaptor 1)
- RARA (retinoic acid receptor alpha)
- GRK7 (G protein-coupled receptor kinase 7)
- HSD17B11 (hydroxysteroid 17-beta dehydrogenase 11)
- KCNN2 (potassium calcium-activated channel subfamily N member 2)
- AEBP2 (AE binding protein 2)
- CHERP (calcium homeostasis endoplasmic reticulum protein)
- SORBS2 (sorbin and SH3 domain containing 2)
- RIPK1 (receptor interacting serine/threonine kinase 1)
- INAVA (innate immunity activator)
- KCTD15 (potassium channel tetramerization domain containing 15)
- NCOA6 (nuclear receptor coactivator 6)
- PYGO2 (pygopus family PHD finger 2)
- ZFP91 (ZFP91 zinc finger protein, atypical E3 ubiquitin ligase)
- FBXO42 (F-box protein 42)
- DSP (desmoplakin)
- NFATC2 (nuclear factor of activated T cells 2)
- RARG (retinoic acid receptor gamma)
- VANGL1 (VANGL planar cell polarity protein 1)
- SF1 (splicing factor 1)
- USP34 (ubiquitin specific peptidase 34)
- UBR5 (ubiquitin protein ligase E3 component n-recognin 5)
- CDC25B (cell division cycle 25B)
- CDC25A (cell division cycle 25A)
- RBM8A (RNA binding motif protein 8A)
- PPP1R12C (protein phosphatase 1 regulatory subunit 12C)
- KIF1C (kinesin family member 1C)
- RBM15B (RNA binding motif protein 15B)
- PPIP5K2 (diphosphoinositol pentakisphosphate kinase 2)
- CRYBG3 (crystallin beta-gamma domain containing 3)
- KANK1 (KN motif and ankyrin repeat domains 1)
- PIANP (PILR alpha associated neural protein)
- ZC3H13 (zinc finger CCCH-type containing 13)
- RNF111 (ring finger protein 111)
- GRIN1 (glutamate ionotropic receptor NMDA type subunit 1)
- SECISBP2L (SECIS binding protein 2 like)
- MPIG6B (megakaryocyte and platelet inhibitory receptor G6b)
- ATOSB (atos homolog B)
- SRRM1 (serine and arginine repetitive matrix 1)
- SRRM2 (serine/arginine repetitive matrix 2)
- ARHGAP21 (Rho GTPase activating protein 21)
- PHC3 (polyhomeotic homolog 3)
- NELFA (negative elongation factor complex member A)
